# Nuclear chromosome, telomeric region

Organism: Homo sapiens
Source: Enrichr library Jensen COMPARTMENTS
Set type: proteins located in a subcellular compartment
Resource: http://compartments.jensenlab.org/

Genes (108):
- ACD (ACD shelterin complex subunit and telomerase recruitment factor)
- APEX1 (apurinic/apyrimidinic endodeoxyribonuclease 1)
- ATRX (ATRX chromatin remodeler)
- BRCA2 (BRCA2 DNA repair associated)
- CBX1 (chromobox 1)
- CBX3 (chromobox 3)
- CBX5 (chromobox 5)
- CDC73 (cell division cycle 73)
- CDK1 (cyclin dependent kinase 1)
- CNOT12 (CCR4-NOT transcription complex subunit 12)
- CTC1 (CST telomere replication complex component 1)
- DCLRE1A (DNA cross-link repair 1A)
- DCLRE1B (DNA cross-link repair 1B)
- DCLRE1C (DNA cross-link repair 1C)
- DDB1 (damage specific DNA binding protein 1)
- DNA2 (DNA replication helicase/nuclease 2)
- ERCC1 (ERCC excision repair 1, endonuclease non-catalytic subunit)
- ERCC4 (ERCC excision repair 4, endonuclease catalytic subunit)
- FEN1 (flap structure-specific endonuclease 1)
- GAR1 (GAR1 ribonucleoprotein)
- H2AC1 (H2A clustered histone 1)
- H2BC1 (H2B clustered histone 1)
- H2BC3 (H2B clustered histone 3)
- H3-3A (H3.3 histone A)
- H3-3B (H3.3 histone B)
- H3C1 (H3 clustered histone 1)
- H3C10 (H3 clustered histone 10)
- H3C11 (H3 clustered histone 11)
- H3C12 (H3 clustered histone 12)
- H3C2 (H3 clustered histone 2)
- H3C3 (H3 clustered histone 3)
- H3C4 (H3 clustered histone 4)
- H3C6 (H3 clustered histone 6)
- H3C7 (H3 clustered histone 7)
- H3C8 (H3 clustered histone 8)
- H4C1 (H4 clustered histone 1)
- H4C11 (H4 clustered histone 11)
- H4C12 (H4 clustered histone 12)
- H4C13 (H4 clustered histone 13)
- H4C14 (H4 clustered histone 14)
- H4C15 (H4 clustered histone 15)
- H4C16 (H4 histone 16)
- H4C2 (H4 clustered histone 2)
- H4C3 (H4 clustered histone 3)
- H4C4 (H4 clustered histone 4)
- H4C5 (H4 clustered histone 5)
- H4C6 (H4 clustered histone 6)
- H4C8 (H4 clustered histone 8)
- H4C9 (H4 clustered histone 9)
- HAT1 (histone acetyltransferase 1)
- HMBOX1 (homeobox containing 1)
- KDM1A (lysine demethylase 1A)
- LIG4 (DNA ligase 4)
- MACROH2A1 (macroH2A.1 histone)
- MACROH2A2 (macroH2A.2 histone)
- MAJIN (membrane anchored junction protein)
- MCM2 (minichromosome maintenance complex component 2)
- MCM3 (minichromosome maintenance complex component 3)
- MCM4 (minichromosome maintenance complex component 4)
- MCM5 (minichromosome maintenance complex component 5)
- MCM6 (minichromosome maintenance complex component 6)
- MCM7 (minichromosome maintenance complex component 7)
- MEN1 (menin 1)
- MRE11 (MRE11 double strand break repair nuclease)
- MSH2 (mutS homolog 2)
- NABP1 (nucleic acid binding protein 1)
- NABP2 (nucleic acid binding protein 2)
- NAT10 (N-acetyltransferase 10)
- NBN (nibrin)
- NHP2 (NHP2 ribonucleoprotein)
- ORC2 (origin recognition complex subunit 2)
- ORC3 (origin recognition complex subunit 3)
- ORC4 (origin recognition complex subunit 4)
- ORC5 (origin recognition complex subunit 5)
- PARP1 (poly(ADP-ribose) polymerase 1)
- PCNA (proliferating cell nuclear antigen)
- PIF1 (PIF1 5'-to-3' DNA helicase)
- PINX1 (PIN2 (TERF1) interacting telomerase inhibitor 1)
- PML (PML nuclear body scaffold)
- POT1 (protection of telomeres 1)
- PRKDC (protein kinase, DNA-activated, catalytic subunit)
- PURA (purine rich element binding protein A)
- RAD50 (RAD50 double strand break repair protein)
- RAD51 (RAD51 recombinase)
- RAD51D (RAD51 paralog D)
- RPA1 (replication protein A1)
- RPA2 (replication protein A2)
- SIRT6 (sirtuin 6)
- SP100 (SP100 nuclear body protein)
- SSB (small RNA binding exonuclease protection factor La)
- STN1 (STN1 subunit of CST complex)
- SUN2 (Sad1 and UNC84 domain containing 2)
- TEN1 (TEN1 subunit of CST complex)
- TERB1 (telomere repeat binding bouquet formation protein 1)
- TERF1 (telomeric repeat binding factor 1)
- TERF2 (telomeric repeat binding factor 2)
- TERF2IP (TERF2 interacting protein)
- TERT (telomerase reverse transcriptase)
- TFIP11 (tuftelin interacting protein 11)
- TINF2 (TERF1 interacting nuclear factor 2)
- TNKS (tankyrase)
- TNKS2 (tankyrase 2)
- UPF1 (UPF1 RNA helicase and ATPase)
- WRN (WRN RecQ like helicase)
- XRCC3 (X-ray repair cross complementing 3)
- XRCC5 (X-ray repair cross complementing 5)
- XRCC6 (X-ray repair cross complementing 6)
- ZSCAN4 (zinc finger and SCAN domain containing 4)
